# Barrett Epithelium

Organism: Homo sapiens
Source: DisGeNET, curated associations
Class: Disease or Syndrome

Associated genes (16):
- PTGS2 (prostaglandin-endoperoxide synthase 2): score 0.32; CTD; 3 papers
- CXCL8 (C-X-C motif chemokine ligand 8): score 0.31; CTD; 1 papers
- CDH13 (cadherin 13): score 0.30; CTD; 1 papers
- CYP26A1 (cytochrome P450 family 26 subfamily A member 1): score 0.30; CTD; 1 papers
- GAST (gastrin): score 0.30; CTD; 1 papers
- HGF (hepatocyte growth factor): score 0.30; CTD; 1 papers
- MCL1 (MCL1 apoptosis regulator, BCL2 family member): score 0.30; CTD; 1 papers
- MSR1 (macrophage scavenger receptor 1): score 0.30; CTD; 0 papers
- PPARG (peroxisome proliferator activated receptor gamma): score 0.30; CTD; 1 papers
- RELA (RELA proto-oncogene, NF-kB subunit): score 0.30; CTD; 1 papers
- SLC9A1 (solute carrier family 9 member A1): score 0.30; CTD; 1 papers
- SST (somatostatin): score 0.30; CTD; 1 papers
- NR1I2 (nuclear receptor subfamily 1 group I member 2): score 0.30; CTD; 1 papers
- ASCC1 (activating signal cointegrator 1 complex subunit 1): score 0.30; CTD; 0 papers
- RPRM (reprimo, TP53 dependent G2 arrest mediator homolog): score 0.30; CTD; 1 papers
- CTHRC1 (collagen triple helix repeat containing 1): score 0.30; CTD; 0 papers

UMLS: C1258085
